Organism: Homo sapiens
Source: Harmonizome dataset HMDB Metabolites of Enzymes
Set type: metabolite
Association: protein-metabolite associations by manual literature curation
Measurement: association by literature curation

Genes (34):
MOGAT2, APOE, LIPG, MOGAT1, APOC3, APOA1, DGAT1, LIPF, APOA4, CEL, PNLIPRP2, LIPA, APOA5, LIPE, PNPLA4, CETP, MTTP, CPT1A, PLB1, CES1, PNLIP, PNLIPRP1, CPT2, MOGAT3, LIPC,
P4HB, MGLL, DGAT2, PNPLA3, SLC27A1, APOB, CD36, LPL, CPT1B

Gene list: TG(14:1(9Z)/24:1(15Z)/20:5(5Z,8Z,11Z,14Z,17Z))
Link: http://www.hmdb.ca/metabolites/HMDB48065
